Organism: Homo sapiens
Source: DisGeNET, curated associations
Class: Neoplastic Process

Associated genes (5):
- GH1 (growth hormone 1): score 0.40; CTD; 2 papers
- AIP (AHR interacting HSP90 co-chaperone): score 0.39; CTD; 0 papers
- GNAS (GNAS complex locus): score 0.37; CTD; 1 papers
- PRL (prolactin): score 0.33; CTD; 1 papers
- GPR101 (G protein-coupled receptor 101): score 0.32; CTD; 0 papers

Disease: Growth Hormone-Secreting Pituitary Adenoma
UMLS: C0346302
